complete but unequal mitotic sister chromatid segregation
Schizosaccharomyces pombe, PomBase single-locus phenotype annotations

A cellular process phenotype in which mitotic sister chromatid segregation results in the separation of chromosomes into two distinct unequal masses, located at or near the ends of an elongated mitotic spindle.

Identifier: FYPO:0001270
Synonyms: complete but unequal mitotic chromosome segregation; complete but unequal mitotic sister chromatid separation during vegetative growth
Parent terms: is a unequal mitotic sister chromatid segregation
Child terms with annotated genes: complete but unequal mitotic sister chromatid segregation with unseparated chromosomes (2)

Genes whose perturbation gives this phenotype (28):
- csm1 (microtubule-site clamp monopolin complex subunit Csm1/Pcs1): csm1delta (deletion, microscopy) PMID:17627824
- sim3 (CENP-A chaperone, NASP family, Sim3): sim3delta (deletion, microscopy) PMID:18158900; sim3-143 (amino_acid_mutation, Not assayed or wild type, microscopy) PMID:12719471; sim3-143 (amino_acid_mutation, Not assayed or wild type, microscopy) PMID:18158900; 1 more
- cid12 (poly(A) polymerase Cid12): csp10-439 (unknown, Not assayed or wild type, microscopy) PMID:11069763
- sim4 (kinetochore protein sim4): sim4-193 (unknown, Not assayed or wild type, microscopy) PMID:12719471
- ctf1 (cleavage and polyadenylation specificity factor complex subunit Ctf1): ctf1delta (deletion, microscopy) PMID:28567704
- dam1 (DASH complex subunit Dam1): dam1delta (deletion, microscopy) PMID:24239120
- dis2 (type 1 serine/threonine-protein phosphatase catalytic subunit Dis2): dis2-11 (amino_acid_mutation, Not assayed or wild type, microscopy) PMID:2544298
- mcm4 (MCM DNA helicase complex subunit Mcm4): cdc21-M68 (unknown, Not assayed or wild type, microscopy) PMID:32341083; mcm4-tstd (fusion_or_chimera, Not assayed or wild type, microscopy) PMID:32341083
- asp1 (inositol hexakisphosphate kinase/inositol pyrophosphate synthase): asp1-D333A (amino_acid_mutation, Not assayed or wild type, microscopy) PMID:27697865
- crb2 (DNA repair protein): crb2-2AQ (amino_acid_mutation, Not assayed or wild type, microscopy) PMID:22792081; crb2delta (deletion, microscopy) PMID:22792081
- mcl1 (DNA polymerase alpha accessory factor Mcl1): mcl1-1 (partial_amino_acid_deletion, Not assayed or wild type, microscopy) PMID:12455694
- mis19 (protein Mis19): mis19-1 (amino_acid_mutation, Not assayed or wild type, microscopy) PMID:24774534; kis1-1 (amino_acid_mutation, Not assayed or wild type, microscopy) PMID:25375240
- mph1 (dual-specificity protein kinase Mph1): mph1delta (deletion, microscopy) PMID:27697865
- sfh1 (RSC complex subunit Sfh1): sfh1-13 (amino_acid_mutation, Not assayed or wild type, microscopy) PMID:30155942
- mde4 (microtubule-site clamp monopolin complex subunit Mde4): mde4delta (deletion, microscopy) PMID:17627824
- spc7 (outer kinetochore KNL network protein, KNL-1 family member, blinkin, Spc7): spc7-30 (unknown, Not assayed or wild type, microscopy) PMID:17442892; spc7-24 (unknown, Not assayed or wild type, microscopy) PMID:17442892; spc7-23 (nucleotide_mutation, Not assayed or wild type, microscopy) PMID:17442892
- ams2 (GATA-type transcription factor Ams2): ams2::ura4 (disruption, Null, microscopy) PMID:12535531
- chp1 (heterochromatin (HP1) family chromodomain protein Chp1): chp1delta (deletion, microscopy) PMID:11069763
- mal2 (kinetochore protein mal2): mal2-1 (amino_acid_mutation, Not assayed or wild type, microscopy) PMID:8887647; mal2delta (deletion, microscopy) PMID:8887647
- ark1 (aurora kinase): ark1-T7 (unknown, Not assayed or wild type, cell growth assay) PMID:20739936
- cid14 (TRAMP complex poly(A) polymerase subunit Cid14): cid14delta (deletion, microscopy) PMID:16478992
- klp6 (kinesin-8 family plus-end directed microtubule motor Klp6): klp6delta (deletion, microscopy) PMID:24239120
- dim1 (U4/U6-U5 snRNP complex subunit Dim1): dim1-35 (amino_acid_mutation, Not assayed or wild type, microscopy) PMID:9182666
- dhp1 (5'-3' exoribonuclease Dhp1): dhp1delta867-991 (partial_amino_acid_deletion, Not assayed or wild type, microscopy) PMID:11238999
- scm3 (CENP-A histone chaperone Scm3): scm3-19 (amino_acid_mutation, Not assayed or wild type, microscopy) PMID:19217403; scm3-6 (amino_acid_mutation, Not assayed or wild type, microscopy) PMID:19217403
- cwf15 (protein Cwf15): cwf15-32 (unknown, Not assayed or wild type, microscopy) PMID:29162938
- dis1 (TOG/XMAP215 microtubule plus end tracking polymerase Dis1): dis1delta (deletion, microscopy) PMID:7628693
- sos7 (protein sos7): sos7-+6 (amino_acid_insertion, Not assayed or wild type, microscopy) PMID:22711988; sos7-178 (amino_acid_mutation, Not assayed or wild type, microscopy) PMID:22711988

Further genes annotated to more specific terms (1):
cka1
